# alpha-1,3-mannosylglycoprotein 4-beta-N-acetylglucosaminyltransferase activity

Organism: Gallus gallus
Source: Gene Ontology annotations
Aspect: molecular function
Evidence codes: IEA electronic annotation; ISS sequence or structural similarity

Catalysis of the reaction: UDP-N-acetyl-D-glucosamine + (N-acetyl-beta-D-glucosaminyl-1,2)-alpha-D-mannosyl-1,3-(beta-N-acetyl-D-glucosaminyl-1,2-alpha-D-mannosyl-1,6)-beta-D-mannosyl-R = UDP + N-acetyl-beta-D-glucosaminyl-1,4-(N-acetyl-D-glucosaminyl-1,2)-alpha-D-mannosyl-1,3-(beta-N-acetyl-D-glucosaminyl-1,2-alpha-D-mannosyl-1,6)-beta-D-mannosyl-R.

Genes annotated directly (2):
- MGAT4A (alpha-1,3-mannosyl-glycoprotein 4-beta-N-acetylglucosaminyltransferase A): enables, IEA; ISS
- MGAT4B (alpha-1,3-mannosyl-glycoprotein 4-beta-N-acetylglucosaminyltransferase B): enables, IEA

Identifier: GO:0008454
Synonyms: alpha-1,3-mannosylglycoprotein beta-1,4-N-acetylglucosaminyltransferase activity
Parent terms: is a acetylglucosaminyltransferase activity; is a catalytic activity, acting on a glycoprotein
